# ubc-1

Organism: Caenorhabditis elegans
Source: WormEnrichr library PPI Hubs BioGRID 2018
Set type: interaction partners of the named gene

Genes (11):
rfp-1 hum-6 mdf-1 F29D10.2 ubr-1 crt-1 asp-6 abu-11 ZK742.3 gpd-3 ubc-13
